Transcription factor: ZNF311 (zinc finger protein 311)
Species: Homo sapiens
Database: ChEA3 tissue library, ovary
Content: genes co-expressed with the factor in samples of this tissue

Co-expressed genes (300):
JHY, OR1I1, MLIP, OR52N3P, ADGRB3, PKD1L1, DSC1, BMS1P8, ERVFRD-1, SYCP2, RP11-419L20.2, ZNF705A, CBLIF, NAA16, ZNF734P, ANKRD30BP1, SLC13A1, ZNF733P, ZNF658B, SERPINE3, BMS1P11, FSBP, ZNG1B, ECPAS, TOX4P1,
SMG1P2, ZNF705EP, LRRC37A11P, OR52E5, ZNF658, SLC9C2, KHDRBS2, CTD-2114J12.1, RP11-632K20.2, OR51M1, RP11-656G20.1, AC093616.4, OR2L13, ZNF840P, CIMIP6, LIPJ, ELP1, ANKRD20A9P, UBE2U, OR52E6, FBXO47, CH17-260O16.1, OR4K11P, OR56B2, RP11-119D9.4,
RP11-216M21.8, LRIT3, OR2L2, CFAP141, CH17-262O2.2, OR4C6, AC243756.1, DEFB108B, RP11-56P9.11, DEFB119, CXorf51B, RPL23AP45, CPO, OR6K2, BPIFC, OR52B1P, BMS1P15, OR1L1, OR4N3P, TRIM77BP, OR2M4, SLC25A31, SMR3A, ANKRD18A, OR14I1,
DEFB104B, DEFB116, INTS4P2, ZNF705CP, OR2T27, RGS22, OR51F2, BMS1P3, OR2T1, TRIM51CP, BMS1P13, ADGRG7, TPTE2P3, HFM1, OR6N2, DGAT2L6, OR2M2, ACCSL, KRTAP21-1, AC006548.19, PTPN20CP, DEFB104A, ST13P12, BMX, TCP11X3P,
DEFB107B, TRIM49C, OR4B1, KIR3DL2, TCP11X2, BTG4, ARHGEF33, LRRC72, TRIM51G, TCP11X1, KIR3DP1, ENAM, OR56B1, UGT2B24P, DDX4, RP11-368J21.3, CTD-3187F8.12, ENTHD1, FSHB, SSX11P, MEPE, RP11-163O19.16, RP11-754I20.3, PRAMEF15, AC079395.1,
FRG2EP, OR10H4, CCDC63, CTD-2132H18.5, OR6C75, OR10J3, PRAMEF25, TRIM64C, LINC03052, FSIP1, SLC22A24, OR5B2, RP11-1396O13.14, AP000445.2, RP11-163O19.10, NF1P10, GOLGA8DP, SEMG2, UGT2B25P, DNASE2B, TPTE2P1, PNLIPRP2, AC004980.8, RGPD6, IL9,
SLC6A5, KIR3DL1, UOX, GABRR3, OR4K15, C2orf78, AC125634.1, CABS1, OR1N2, ZNF72BP, IZUMO3, TRIM53CP, OR4H12P, PRAMEF31P, PRAMEF22, OR2M3, SPATA31A3, OR4C7P, CR1L, TMPRSS11F, RHAG, RP11-114H24.2, UBTFL5, TRIM51BP, UGT2B28,
ZNF804B, OR4D10, SPATA31A1, OR10Z1, TRIM64DP, ANKRD31, POTEB, OR56B4, ZNG1E, TRIM51, ANGPTL5, OR13F1, NF1P7, OR2AK2, OR2T4, RP11-345J4.1, NF1P2, ADH5P4, TARDBPP2, CT55, AMYP1, OR1L4, OR7E145P, CASP1P2, FAM106DP,
SMR3B, OR52D1, GRIN3A, SPDYE7P, CSN2, PRAMEF33, OR2W1, OR4K8P, HNRNPCL2, DEFB109A, RSPO2, FAM106C, HNRNPCL3, RPL31P57, GPR139, TSBP1, ERVV-1, OR6C74, ZNF285CP, OR2T2, OR52A5, AC243790.1, UBTFL1, OR51G1, GUCY2F,
OR2M1P, IGKV2D-26, OR8H3, SPINK14, OR5AR1, SPANXN4, SPAG11A, RFX6, UGT2B11, CDH12P2, RP11-439M15.1, OR4Q3, TRIM51EP, RP11-597K23.1, CH17-13I23.1, SLC26A5, RP11-79C23.1, ADAD1, TRIM75, RP11-527L4.9, OR10D3, SHOC1, MTCO3P23, TRIM49B, PRAMEF6,
DEFB106B, OR4N2, MYO1H, LALBA, CTD-2299I21.1, SLC26A3, OR10J2P, CH17-264B6.4, OR6M1, SLC9B1P2, NCAN, CTC-471J1.10, OR2L5, KRT1, SLC9B1P3, SEMG1, OR51K1P, OR5I1, UBTFL2, SPATA22, ZC2HC1B, SPATA31A6, MS4A18, RP11-403I13.4, LIPI,
PNLIPRP3, CYLC1, GJA10, RP11-626K17.5, KIR2DL2, OR4K1, OR10K2, IMPG1, ZNF847P, GPX5, OR6Y1, OR4C5, OR4F21, NMUR2, AC104389.32, OR5K2, CLCA3P, OR4K2, LRRC53, WDR64, RP11-72M10.2, CCNYL3, OR10A7, BMS1P16, OR4M2
